Organism: Homo sapiens
Source: Enrichr library Orphanet Augmented 2021
Set type: genes associated with a disease
Resource: http://www.orphadata.org/

Genes (101):
DHX58 PSMB9 DAZAP2 RGS19 NR1H2 CRIP1 PLAAT4 PPM1M TNFRSF14 RTP4 FERMT3 TRIM21 TAPBP CD27 CASP1 TYMP B2M ABTB1 MYD88 GSTK1 RNPEPL1 RELB CCND3 CNPY3 B9D2
LSP1 IGFLR1 RAB4B TSPO ARPC4 MOB3A CASP4 MAP2K3 ARPC1B B3GALT4 UBA7 IRF9 NLRC5 ARID5A RAC2 ICAM3 MOB3C CD82 OASL TEX264 SP110 SH3BGRL3 SHKBP1 ADGRE5 VPS28
PSMB10 JOSD2 CARD19 STX11 DPP7 TAP1 ZNF524 TWF2 IFI44 LPXN OSTF1 OAS1 PARP10 IRF7 IFI35 SQOR VAMP5 POLD4 TINF2 IKBKE TAPBPL S1PR4 CIB1 IL10RB CCDC159
SMIM29 PSMB8 SELPLG ARHGDIB SCO2 CNPPD1 TREX1 APOL3 NCF1C TCIRG1 FCMR TICAM1 HCST NAPA GPR108 ISG20 RNASEK ISG15 PSME1 TRADD GPSM3 RHOG CIMAP1B CYB561D2 CARD16
IRF2

Gene set: Retinal vasculopathy with cerebral leukoencephalopathy and systemic manifestations ORPHA:247691
